# autosomal dominant nonsyndromic deafness 1

Organism: Homo sapiens
Source: Alliance of Genome Resources disease annotations
Evidence codes: IAGP association of genotype and phenotype

An autosomal dominant nonsyndromic deafness that is characterized by low frequency progressive hearing loss and has material basis in mutation in the DIAPH1 gene on chromosome 5q31.

Associated genes (1):
- DIAPH1 (diaphanous related formin 1): implicated, IAGP

Identifier: DOID:0110541
Synonyms: autosomal dominant deafness 1; autosomal dominant deafness 1, with or without thrombocytopenia; AUTOSOMAL DOMINANT NONSYNDROMIC HEARING LOSS 1; DFNA1; hereditary low frequency hearing loss 1; Konigsmark syndrome
Parent terms: is a autosomal dominant nonsyndromic deafness
